Organism: Sus scrofa
Source: singleCellBase
Tissue: Skeletal muscle

Markers, PMID 32331484 (3):
CDH5, FABP4, PECAM1

Cell type: Endothelial cells, Skeletal muscle
Papers: Association Analysis of Single-Cell RNA Sequencing and Proteomics Reveals a Vital Role of Ca 2+ Signaling in the Determination of Skeletal Muscle Development Potential
